Relations of Homo sapiens IRF1 in MSigDB transcription factor motif sets, through Pathway Commons

IRF1 controls expression of AAK1; AAMDC; ABHD16A; ACIN1; ACSL5; ACSS2; ADAM12; ADAM15; ADAM23; ADAR; ADORA3; AGBL2; AKIRIN1; AMER1; AMTN; ARAP1; ARF3; ARHGAP5; ARHGEF6; ARMCX6; ARPP21; ASIC2; ASPA; ATF3; ATP13A1.
IRF1 controls expression of ATP1B4; ATP2B1; ATP2C1; ATP6V0D1; ATXN7L1; AXIN1; B2M; B3GALT2; BANK1; BATF2; BBX; BCL11A; BCOR; BEX3; BHLHE22; BIRC8; BLK; BLNK; BMF; BMP4; BMP5; BNC2; BNIPL; BRD9; BST2.
IRF1 controls expression of BTAF1; C12orf42; C1orf122; CA10; CACNB2; CALD1; CALU; CASK; CASP7; CASZ1; CBX3; CBX4; CCDC140; CCDC6; CCDC68; CCL5; CCND1; CCNT2; CCR7; CD200R1; CD37; CD40LG; CD53; CD80; CDH3.
IRF1 controls expression of CDH6; CDIN1; CDK6; CDKN2A; CDX1; CEP120; CEP44; CES2; CGA; CHST1; CHST11; CIAO2B; CIITA; CLCA3P; CMTR1; CNIH1; CNOT4; CNTF; CNTFR; COL4A1; COL4A2; COL9A1; CPEB4; CREB1; CREBZF.
IRF1 controls expression of CSAD; CSRNP2; CSTF3; CTNND2; CTSS; CUL2; CXCL10; CXCL11; CXCR4; CYB5B; CYBB; DAPP1; DCDC1; DCLK1; DDIT3; DDX17; DDX39B; DDX60; DGKA; DGKB; DHX58; DIO2; DLG1; DLG2; DLL1.
IRF1 controls expression of DLX1; DLX4; DMD; DNASE1L3; DOCK9; DPP10; DSPP; DTX3L; DUSP10; DYNLT1; DYRK1A; E2F3; EBF1; ECM2; EDA; EDC4; EGFL6; EGR2; EHD1; EIF4A2; ELAVL4; ELK4; ELMO3; ELOA2; EMX2.
IRF1 controls expression of EN1; ENPP6; EOMES; EPAS1; EPN2; EPS8; EPYC; ERBB2; EREG; ESR1; ESRRG; ETV5; ETV6; EXT1; EZR; F3; FAM13C; FBXO8; FCGR2B; FCGR2C; FERRY3; FES; FEV; FEZF2; FGB.
IRF1 controls expression of FGF12; FGF9; FIGN; FLI1; FLT3LG; FMR1; FNTB; FOXA1; FOXG1; FOXN3; FUT8; FXYD5; GABARAP; GANAB; GATA3; GATA6; GFI1; GFRA3; GJC1; GLRA1; GNAO1; GPBP1L1; GPR65; GRIA3; GRID2.
IRF1 controls expression of GRIPAP1; GSDMD [PMID 31113851]; GSX1; GUCY2C; H4C7; HAPLN1; HDAC4; HGF; HIPK1; HLA-C; HLA-DQA1; HLA-F; HLX; HMCN1; HNRNPA2B1; HOXA10; HOXA13; HOXA6; HOXB3; HOXB4; HOXB6; HOXB7; HOXD13; HOXD9; HPCAL1.
IRF1 controls expression of HPSE2; HSCB; HTR2C; HTR3B; IFI35; IFI44; IFIT2; IFNB1; IFNL2; IFNL3; IKZF2; IL11; IL15RA; IL17RC; IL18BP; IL1RAPL1; IL22RA1; IL27; IL6; IL9; IRAG2; IRF2; IRF9; IRS2; ISG15.
IRF1 controls expression of ISL1; ITGB7; ITGBL1; ITPKB; JARID2; JKAMP; KARS1; KCNE4; KCNIP3; KCNQ4; KDM2A; KDM3A; KIF3A; KLF14; KLF6; KLHDC7A; KLHL13; KPNA3; KTN1; KYNU; L3HYPDH; LAMC1; LCOR; LDB1; LDB2.
IRF1 controls expression of LEMD1; LGALS8; LGALS9; LGI1; LIF; LIN28A; LINC00314; LMO2; LMO3; LMO4; LMX1A; LOX; LRP5; LRRC37BP1; LRRC39; LSM6; LSP1; LSR; LTBP2; LUC7L3; LURAP1L; LY86; LYSMD2; LZTS2; MAB21L1.
IRF1 controls expression of MAB21L2; MAML2; MAP3K11; MAPK10; MARCHF1; MBD6; MBNL1; MDGA2; MED13; MEF2C; MEGF11; MEIS2; MGAT2; MIA2; MICU1; MITF; MLLT3; MMP13; MOV10; MS4A1; MSS51; MSX1; MUSK; MXD3; MXI1.
IRF1 controls expression of MYB; MYL3; MYOG; NAALADL2; NABP2; NAPB; NCAM2; NCF1; NCOA1; NDC1; NDN; NEDD4; NETO1; NFAT5; NFATC1; NFIX; NHLH2; NKX2-1; NLGN2; NLK; NOD2; NOG; NPEPPS; NPR3; NRAS.
IRF1 controls expression of NRP1; NRXN3; NT5C3A; NUB1; NUFIP2; OR3A2; OSM; OTP; OTX1; P4HA1; PAIP2; PARP12; PARP9; PAX2; PAX3; PAX6; PBDC1; PCDH7; PCDH9; PCDHB1; PCDHGC3; PCGF5; PDCD10; PDGFC; PDGFRB.
IRF1 controls expression of PDZRN4; PEX12; PGM5; PHF21A; PHF23; PHOX2B; PIAS1; PIGR; PIGV; PIP4K2B; PITX1; PITX2; PITX3; PKIG; PLEKHB1; PLEKHH2; PLP1; PLS1; PLXNC1; PPARGC1A; PPM1D; PPP1R12C; PPP4R3B; PRDM10; PRDM16.
IRF1 controls expression of PRDX5; PRICKLE2; PRKACA; PRKAG1; PRKCB; PRKD2; PRKD3; PRMT3; PRMT8; PROX1; PRR7; PSMA3; PSMA5; PSMB10; PSMB3; PSMB8; PSMB9; PSME2; PTCHD4; PTGR3; PTK2; PTMA; PTPRO; PTPRR; PUM3.
IRF1 controls expression of PURA; PYM1; QKI; RAC1; RAD1; RAD51AP1; RAPGEF6; RARG; RBCK1; RBM39; RBMS2; RCOR1; RELCH; RET; RIGI; RIMS2; RIOK3; RIT1; RMDN3; RNF220; RNF31; ROCK1; RORB; RPA2; RPL23.
IRF1 controls expression of RPS19; RRAGC; RRBP1; RSF1; RTL9; RTN4; RTP4; RUNX1T1; RUSC1-AS1; SALL2; SAT1; SCOC; SCRT2; SELL; SEMA3A; SEMA5B; SEMA6D; SEMA7A; SERHL; SERPINI1; SGK1; SH2B3; SH3BGRL; SHANK2; SIK3.
IRF1 controls expression of SIM1; SIPA1L1; SIX1; SKAP1; SKIDA1; SKP1; SLAMF8; SLC11A2; SLC12A7; SLC15A3; SLC22A17; SLC25A14; SLC26A6; SLC2A5; SLC39A7; SLC40A1; SLC4A2; SMAD6; SNAI1; SNTB2; SNX22; SORBS1; SOX11; SOX14; SPMIP5.
IRF1 controls expression of SREK1; ST3GAL4; STAG1; STAG2; STAT6; STT3B; STX11; STX16; STX17; SYNE2; SZRD1; TAP1; TAPBP; TAPBPL; TASL; TBCC; TBL1XR1; TBX1; TBX6; TCF15; TCF7L2; TCIRG1; TENT4B; TERF2IP; TFDP2.
IRF1 controls expression of TFEC; TGFB3; THBS1; THRB; TIA1; TIFA; TLCD5; TLK2; TLR7; TMBIM4; TMEM108; TMEM229B; TMPRSS5; TNFRSF19; TNFSF13B; TNFSF15; TNRC6A; TOGARAM2; TOP1; TOR1AIP1; TRAPPC13; TRIM21; TRIM23; TRIM8; TRIP13.
IRF1 controls expression of TRMT112; TRPM3; TTC17; TUBD1; TUG1; TWIST1; TYR; TYROBP; UBD; UBE2L6; UBR5; UGGT1; UPF2; USF1; USP32; USP37; USP44; VAMP3; VAMP8; VAX1; VDAC2; VGLL4; WASF2; WDR82; WNT5A.
IRF1 controls expression of WNT8B; XAF1 [PMID 16530516]; XPO4; XRN1; YRDC; YWHAG; ZBP1; ZBTB18; ZBTB20; ZBTB32; ZBTB37; ZCCHC24; ZEB2; ZFPM1; ZMAT2; ZMPSTE24; ZNF296; ZNF362; ZNF385A; ZPBP2; ZRANB1; ZSCAN2; ZSCAN20.
IRF1 has its expression controlled by GTF3A; HSF1; LMO2; PAX4; RELA; STAT1 [PMID 8608597, 8608598, 9336467, 10820245, 14670297, 17606919]; STAT3 [PMID 7523403]; STAT5A; STAT5B; TCF3; TFAP2A.